Relations of Homo sapiens RECQL5 in MSigDB transcription factor motif sets, through Pathway Commons

RECQL5 has its expression controlled by CREB1.